Organism: Homo sapiens
Source: Harmonizome dataset GeneSigDB Published Gene Signatures
Set type: PubMedID
Association: gene-PubMedID associations by PubMedID of publication reporting gene signature
Measurement: association by data aggregation

Genes (89):
- CDK16 (cyclin dependent kinase 16)
- NEK2 (NIMA related kinase 2)
- CAPN3 (calpain 3)
- PSMB5 (proteasome 20S subunit beta 5)
- KPNA1 (karyopherin subunit alpha 1)
- RBM28 (RNA binding motif protein 28)
- DTYMK (deoxythymidylate kinase)
- PSMA7 (proteasome 20S subunit alpha 7)
- CCDC86 (coiled-coil domain containing 86)
- TNPO3 (transportin 3)
- NDC80 (NDC80 kinetochore complex component)
- DSN1 (DSN1 component of MIS12 kinetochore complex)
- GNAS (GNAS complex locus)
- FOXA1 (forkhead box A1)
- TGFBR3 (transforming growth factor beta receptor 3)
- PIMREG (PICALM interacting mitotic regulator)
- PDAP1 (PDGFA associated protein 1)
- PTBP1 (polypyrimidine tract binding protein 1)
- BTG2 (BTG anti-proliferation factor 2)
- POLR3C (RNA polymerase III subunit C)
- ABCF2 (ATP binding cassette subfamily F member 2)
- DUS4L (dihydrouridine synthase 4 like)
- NABP2 (nucleic acid binding protein 2)
- FIRRM (FIGNL1 interacting regulator of recombination and mitosis)
- H2AX (H2A.X variant histone)
- SHFL (shiftless antiviral inhibitor of ribosomal frameshifting)
- TUBA1A (tubulin alpha 1a)
- STAU1 (staufen double-stranded RNA binding protein 1)
- CDC5L (cell division cycle 5 like)
- TTC23 (tetratricopeptide repeat domain 23)
- KCND3 (potassium voltage-gated channel subfamily D member 3)
- FTSJ1 (FtsJ RNA 2'-O-methyltransferase 1)
- KAT2B (lysine acetyltransferase 2B)
- PTPRM (protein tyrosine phosphatase receptor type M)
- CCZ1B (CCZ1B vacuolar protein trafficking and biogenesis associated)
- NUP205 (nucleoporin 205)
- CALU (calumenin)
- PIGT (phosphatidylinositol glycan anchor biosynthesis class T)
- CENPF (centromere protein F)
- RHEX (regulator of hemoglobinization and erythroid cell expansion)
- RBM12 (RNA binding motif protein 12)
- SLC35A2 (solute carrier family 35 member A2)
- TUBG1 (tubulin gamma 1)
- MRPL9 (mitochondrial ribosomal protein L9)
- MAIP1 (matrix AAA peptidase interacting protein 1)
- UBE2B (ubiquitin conjugating enzyme E2 B)
- ACLY (ATP citrate lyase)
- SCFD1 (sec1 family domain containing 1)
- NAALADL1 (N-acetylated alpha-linked acidic dipeptidase like 1)
- AMT (aminomethyltransferase)
- PLK1 (polo like kinase 1)
- MRPS17 (mitochondrial ribosomal protein S17)
- NDUFS1 (NADH:ubiquinone oxidoreductase core subunit S1)
- CKS1B (CDC28 protein kinase regulatory subunit 1B)
- CENPA (centromere protein A)
- LAMP3 (lysosome associated membrane protein 3)
- RFC2 (replication factor C subunit 2)
- AIMP1 (aminoacyl tRNA synthetase complex interacting multifunctional protein 1)
- YKT6 (YKT6 vesicular SNARE protein)
- NUDT1 (nudix hydrolase 1)
- CCND2 (cyclin D2)
- C8orf33 (chromosome 8 open reading frame 33)
- PPIA (peptidylprolyl isomerase A)
- CCNE2 (cyclin E2)
- DR1 (down-regulator of transcription 1)
- PLPP3 (phospholipid phosphatase 3)
- MTX1 (metaxin 1)
- MCM2 (minichromosome maintenance complex component 2)
- SAT1 (spermidine/spermine N1-acetyltransferase 1)
- ILF2 (interleukin enhancer binding factor 2)
- GPD2 (glycerol-3-phosphate dehydrogenase 2)
- RIT1 (Ras like without CAAX 1)
- TUBB (tubulin beta class I)
- ACP1 (acid phosphatase 1)
- SLIT3 (slit guidance ligand 3)
- POM121 (POM121 transmembrane nucleoporin)
- KIF4A (kinesin family member 4A)
- MFN1 (mitofusin 1)
- DEPDC1 (DEP domain containing 1)
- RLF (RLF zinc finger)
- H2AZ2 (H2A.Z variant histone 2)
- CELF2 (CUGBP Elav-like family member 2)
- RNASEH1 (ribonuclease H1)
- RHEB (Ras homolog, mTORC1 binding)
- UBE2H (ubiquitin conjugating enzyme E2 H)
- PSMD1 (proteasome 26S subunit, non-ATPase 1)
- FUBP1 (far upstream element binding protein 1)
- POLD2 (DNA polymerase delta 2, accessory subunit)
- CCNF (cyclin F)

Gene set: 19525976-SuppTable5c
Study: PMID:19525976
Link: http://genesigdb.org/genesigdb/signaturedetail.jsp?signatureId=19525976-SuppTable5c
